histone H4K5 acetyltransferase activity
Candida parapsilosis CDC317, Gene Ontology annotations

Catalysis of the reaction: acetyl-CoA + histone H4 L-lysine (position 5) = CoA + histone H4 N6-acetyl-L-lysine (position 5).

Identifier: GO:0043995
Synonyms: histone acetylase activity (H4-K5 specific); histone acetyltransferase activity (H4-K5 specific); histone lysine N-acetyltransferase activity (H4-K5 specific)
Parent terms: is a histone H4 acetyltransferase activity
Aspect: molecular function
Evidence codes: IEA electronic annotation

Genes annotated directly (1):
- HAT1 (histone acetyltransferase catalytic subunit): enables, IEA
